Curated gene-disease associations, Comparative Toxicogenomics Database
Organism: Homo sapiens

MIRAGE SYNDROME: SAMD9 (OMIM 617053)
MIRROR MOVEMENTS 1: DCC (OMIM 157600); NTN1 (OMIM 157600); RAD51 (OMIM 157600)
MIRROR MOVEMENTS 2: RAD51 (OMIM 614508)
MIRROR MOVEMENTS 3: DNAL4 (OMIM 616059)
MITOCHONDRIAL COMPLEX III DEFICIENCY, NUCLEAR TYPE 1: BCS1L (OMIM 124000)
MITOCHONDRIAL COMPLEX V (ATP SYNTHASE) DEFICIENCY, NUCLEAR TYPE 1: ATPAF2 (OMIM 604273)
MITOCHONDRIAL COMPLEX V (ATP SYNTHASE) DEFICIENCY, NUCLEAR TYPE 2: TMEM70 (OMIM 614052)
MITOCHONDRIAL COMPLEX V (ATP SYNTHASE) DEFICIENCY, NUCLEAR TYPE 3: ATP5F1E (OMIM 614053)
MITOCHONDRIAL COMPLEX V (ATP SYNTHASE) DEFICIENCY, NUCLEAR TYPE 4B: ATP5F1A (OMIM 615228)
MITOCHONDRIAL DNA DEPLETION SYNDROME 1 (MNGIE TYPE): POLG (OMIM 603041); TYMP (OMIM 603041)
MITOCHONDRIAL DNA DEPLETION SYNDROME 11: MGME1 (OMIM 615084)
MITOCHONDRIAL DNA DEPLETION SYNDROME 12A (CARDIOMYOPATHIC TYPE), AUTOSOMAL DOMINANT: SLC25A4 (OMIM 617184)
MITOCHONDRIAL DNA DEPLETION SYNDROME 12B (CARDIOMYOPATHIC TYPE), AUTOSOMAL RECESSIVE: SLC25A4 (OMIM 615418)
MITOCHONDRIAL DNA DEPLETION SYNDROME 13 (ENCEPHALOMYOPATHIC TYPE): FBXL4 (OMIM 615471)
MITOCHONDRIAL DNA DEPLETION SYNDROME 14B (CARDIOENCEPHALOMYOPATHIC TYPE): OPA1 (OMIM 616896)
MITOCHONDRIAL DNA DEPLETION SYNDROME 15 (HEPATOCEREBRAL TYPE): TFAM (OMIM 617156)
MITOCHONDRIAL DNA DEPLETION SYNDROME 2 (MYOPATHIC TYPE): TK2 (OMIM 609560)
MITOCHONDRIAL DNA DEPLETION SYNDROME 3 (HEPATOCEREBRAL TYPE): DGUOK (OMIM 251880)
MITOCHONDRIAL DNA DEPLETION SYNDROME 4A (ALPERS TYPE): POLG (OMIM 203700)
MITOCHONDRIAL DNA DEPLETION SYNDROME 4B (MNGIE TYPE): POLG (OMIM 613662)
MITOCHONDRIAL DNA DEPLETION SYNDROME 5 (ENCEPHALOMYOPATHIC WITH OR WITHOUT METHYLMALONIC ACIDURIA): SUCLA2 (OMIM 612073)
MITOCHONDRIAL DNA DEPLETION SYNDROME 7 (HEPATOCEREBRAL TYPE): TWNK (OMIM 271245)
MITOCHONDRIAL DNA DEPLETION SYNDROME 8A (ENCEPHALOMYOPATHIC TYPE WITH RENAL TUBULOPATHY): RRM2B (OMIM 612075)
MITOCHONDRIAL DNA DEPLETION SYNDROME 9 (ENCEPHALOMYOPATHIC TYPE WITH METHYLMALONIC ACIDURIA): SUCLG1 (OMIM 245400)
MITOCHONDRIAL PYRUVATE CARRIER DEFICIENCY: MPC1 (OMIM 614741)
MITOCHONDRIAL SHORT-CHAIN ENOYL-CoA HYDRATASE 1 DEFICIENCY: ECHS1 (OMIM 616277)
MODY, Type 6: NEUROD1 (OMIM 606394)
MONOCARBOXYLATE TRANSPORTER 1 DEFICIENCY: SLC16A1 (OMIM 616095)
MONONEUROPATHY OF THE MEDIAN NERVE, MILD: SH3TC2 (OMIM 613353)
MORBID OBESITY AND SPERMATOGENIC FAILURE: CEP19 (OMIM 615703)
MORM syndrome: INPP5E (OMIM 610156)
MOYAMOYA DISEASE 5: ACTA2 (OMIM 614042)
MOYAMOYA DISEASE 6 WITH OR WITHOUT ACHALASIA: GUCY1A1 (OMIM 615750)
MPTP Poisoning: AQP9 (PMID 29566083); IL17A (PMID 31351185); INS (PMID 26364587)
MUCKLE-WELLS SYNDROME: NLRP3 (PMID 11687797)
MUCOLIPIDOSIS II ALPHA/BETA: GNPTAB (OMIM 252500)
MUCOLIPIDOSIS III ALPHA/BETA: GNPTAB (OMIM 252600)
MUCOPOLYSACCHARIDOSIS-PLUS SYNDROME: VPS33A (OMIM 617303)
MULTICENTRIC CARPOTARSAL OSTEOLYSIS SYNDROME: MAFB (OMIM 166300)
MULTIPLE CONGENITAL ANOMALIES-HYPOTONIA-SEIZURES SYNDROME 1: PIGN (OMIM 614080)
